Organism: Arabidopsis thaliana
Source: Gene Ontology annotations
Aspect: molecular function
Evidence codes: IBA biological aspect of ancestor; IDA direct assay; IEA electronic annotation; TAS traceable author statement

Genes annotated directly (6):
- AT1G17410: enables, IEA
- AT4G23895 (Pleckstrin homology (PH) domain-containing protein): enables, IEA; IBA
- AT4G23900: enables, IEA; IBA
- NDPK1: enables, IDA PMID:14581623; IEA; IBA
- NDPK2: enables, TAS PMID:12506203; IDA PMID:15465053; IEA; IBA
- NDPK3: enables, IEA; IBA

GO term: nucleoside diphosphate kinase activity
Catalysis of the reaction: ATP + nucleoside diphosphate = ADP + nucleoside triphosphate.
Identifier: GO:0004550
Synonyms: nucleoside-diphosphate kinase activity
Parent terms: is a phosphotransferase activity, phosphate group as acceptor; is a nucleobase-containing compound kinase activity
